Disease: Crigler Najjar syndrome, type 1
Species: Homo sapiens
Database: DisGeNET, all sources
UMLS: C0010324
Class: Disease or Syndrome

Score 0.3 or more (1):
UGT1A1

Score 0.1 to 0.3 (10):
UGT1A10, UGT1A8, UGT1A7, UGT1A6, UGT1A4, UGT1A5, UGT1A9, UGT1A3, SLC35A2, UGT1A

Score below 0.1, mostly text-mined (6):
- UGGT1 (UDP-glucose glycoprotein glucosyltransferase 1)
- ALB (albumin)
- F7 (coagulation factor VII)
- HNF1A (HNF1 homeobox A)
- TTC4 (tetratricopeptide repeat domain 4)
- UROD (uroporphyrinogen decarboxylase)
